# Regulatory B(Breg) cell, Pancreas, Pancreatic Ductal Adenocarcinoma

Organism: Homo sapiens
Source: CellMarker 2.0
Tissue: Pancreas
Condition: Pancreatic Ductal Adenocarcinoma

Marker genes (2):
- CD1D (CD1d molecule): experiment (PMID 33986743)
- CD5 (CD5 molecule): experiment (PMID 33986743)

Cell Ontology: CL:0000969
Papers: Identification, Validation, and Utilization of Immune Cells in Pancreatic Ductal Adenocarcinoma Based on Marker Genes. Frontiers in immunology 2021 (PMID 33986743)
